Organism: Caenorhabditis elegans
Source: WormBase anatomy annotations

Genes expressed here (15):
- dpy-31 (Zinc metalloproteinase dpy-31): WBPaper00035910 | enriched, WBPaper00061340; WBPaper00065841
- ets-4 (Transcription factor ets-4): WBPaper00004512 | enriched, WBPaper00061340
- grd-16 (Ground-like domain-containing protein): enriched, WBPaper00065841 | uncertain, WBPaper00028754
- grl-18 (Ground-like domain-containing protein): enriched, WBPaper00061340; WBPaper00065841 | uncertain, WBPaper00028754
- gsp-4 (Serine/threonine-protein phosphatase PP1-delta): WBPaper00005831
- inx-12 (Innexin-12): WBPaper00034741 | enriched, WBPaper00061340
- inx-13 (Innexin): WBPaper00034741
- inx-8 (Innexin-8): WBPaper00034741
- itx-1 (InTestinal NeureXin-like): WBPaper00037763
- lev-8 (AcetylCholine Receptor): WBPaper00025035
- nas-3 (Zinc metalloproteinase nas-3): uncertain, WBPaper00035910
- npr-10 (G-protein coupled receptors family 1 profile domain-containing protein): WBPaper00061871
- pnc-1 (nicotinamidase): WBPaper00045161
- ptr-10 (SSD domain-containing protein): WBPaper00031917 | enriched, WBPaper00061340; WBPaper00065841
- wrt-6 (Warthog protein 6 N-product): WBPaper00003717 | enriched, WBPaper00061340; WBPaper00065841

Genes expressed here: enriched, WBPaper00061340 (212):
T23B3.2, exc-7, srlf-1, C37E2.2, fkb-7, npr-36, gpx-5, nhr-49, R07B1.5, K09H11.4, F09C6.11, T23F6.5, ZK546.2, srx-59, ZC449.5, F26A1.9, B0432.1, B0395.3, K02G10.5, F36A2.10, F55D12.1, elt-6, tth-1, T24B8.4, nhr-181,
F20G2.3, lfi-1, gly-8, F13H10.6, dkf-1, Y57E12AR.1, nhr-46, srt-19, R08C7.1, cutl-26, atat-2, Y39B6A.9, F49E10.4, glb-1, hsp-43, B0302.5, sox-3, F54D12.2, ZK896.5, gst-5, C13G3.1, his-41, clc-6, coel-1, C14A4.13,
F26A1.3, T01B10.5, rhgf-2, F34H10.3, nhr-55, fmo-4, ZC443.1, Y24D9B.1, obr-2, hgap-2, hhat-2, col-53, ZK909.3, F47D12.6, clp-10, Y52B11A.20, C34B2.11, gid-2, oac-55, gna-2, gtnt-38, F34D10.4, col-155, C29E4.15, fbxb-101,
C06E4.2, F41C3.11, cutl-10, cutl-16, gtnt-51, F32B4.8, wrk-1, Y52B11A.12, srx-7, dre-1, F16B12.5, ptr-11, fbxb-56, C38C3.6, F55F8.7, W09D10.5, F59B10.5, C01A2.2, nhr-201, hrg-1, C01C10.2, B0416.7, ZK688.1, nlp-58, Y47D9A.1,
gly-5, flp-15, ceh-31, ptr-9, unc-23, T14B4.5, gly-6, W03G11.4, clec-266, kcc-2, ptc-3, twk-16, tsp-4, zmp-5, C54D10.9, nhr-91, daf-5, nhr-23, C45E5.1, strm-1, ZK402.3, pqn-74, cutl-25, lntl-1, C54D10.10,
ZC449.4, ajm-1, tyra-3, clc-5, nas-4, F16F9.4, magu-4, bus-18, T01C8.2, F32A5.4, cutl-6, Y22D7AL.6, T10B5.10, Y43F4A.1, oac-56, jun-1, F26F12.3, srlf-31, egl-18, ztf-30, wac-1.1, ced-1, tpst-1, Y38H6C.16, Y18H1A.15,
lips-10, lin-48, F48C5.2, C09F12.2, fbxo-11.2, clc-8, fem-3, Y38H8A.1, C09G1.4, pugs-7, H10E21.5, F13D11.4, R04B3.1, nhr-21, ttc-39B, F52C9.5, cepr-104.2, osta-2, C49C3.15, fkh-9, gei-13, ctg-1, bli-3, aqp-2, nhr-59,
C26B9.6, grl-21, mex-3, ceh-27, F37D6.4, F56H9.6, R05D3.9, nssp-51, glr-4, pqn-83, skpo-1, nex-3, Y38A10A.11, K01A2.5, ugt-58, ptl-1, spsb-1, C09F5.1, dmsr-1, CD4.11, hot-4, vab-10, ugt-59, F56A8.8, pdi-2,
F26A1.8, fbxb-82, glam-5, R07B1.6, C56E6.7, B0198.3, ptr-22, F59E11.7, K02E10.6, msp-78, ugt-66, srbc-57

Genes expressed here: enriched, WBPaper00061340; WBPaper00065841 (81):
abch-1, abcx-1, abu-12, acs-3, atf-2, atf-8, B0393.5, blmp-1, bus-24, C01B10.11, C11H1.9, C16B8.2, C26B9.3, C30G12.4, C34C12.6, C52G5.2, ceh-30, ceh-43, che-14, col-111, col-14, col-154, col-174, col-177, col-186,
col-33, col-34, col-68, col-69, col-89, cpg-23, cuti-1, cutl-17, cutl-21, cutl-24, cutl-28, cutl-29, cutl-4, cutl-8, cutl-9, dbd-14, dbd-15, dhs-16, F01D5.6, F33A8.7, F39D8.3, F56B3.2, F57F5.3, F57G12.2, F59F5.7,
hhat-1, hil-7, igcm-1, K12G11.6, lin-26, lips-3, lpr-3, lpr-4, lpr-5, lpr-6, ltd-1, M03F4.6, mab-7, mam-5, mboa-1, mlt-8, mua-3, oac-46, paqr-3, phlp-2, ptr-15, pugs-4, spp-13, T19A5.3, W02F12.8,
W06A11.1, W09G12.10, Y105E8A.13, Y38H6A.5, Y45F10D.14, Y71G12B.25

Genes expressed here: enriched, WBPaper00065841 (114):
Y48G8AL.12, R05G9R.1, abu-13, suro-1, R102.11, Y48G8AL.16, nas-7, hpo-36, lips-7, C08G9.2, F36H1.11, dbd-7, T16G1.2, C05D9.4, C06G1.1, ptr-18, nas-13, R08A2.5, B0403.5, F32D8.7, H10E21.4, cutl-20, cpn-2, fshr-1, dex-1,
lin-42, nhr-25, elf-1, col-113, F18E9.4, noah-2, col-105, jud-4, col-173, ZK154.1, bed-3, F58E6.13, ZK84.1, mam-8, cpg-22, R03H10.2, ptr-16, R02E4.3, C06E7.4, lgc-21, C49H3.16, F33D4.6, dbd-5, F56D3.1, T17H7.7,
col-109, dyf-4, dpy-13, qua-1, mlt-9, C36B7.5, cdh-3, Y53F4B.27, grh-1, let-4, ptr-2, daf-6, mltn-13, M03E7.2, Y46G5A.29, rig-4, T13C2.2, acn-1, F10D11.6, grl-12, Y54F10AM.6, bus-10, ptr-1, C11H1.5, F46G11.2,
lips-9, nsy-4, ptr-17, col-61, let-653, Y32G9B.1, Y18H1A.9, dbd-9, lgc-27, dhs-5, lpr-1, C07E3.10, eat-20, ram-5, aagr-4, agmo-1, C18D11.1, sem-2, C35A11.2, grd-12, C15F1.2, T19B10.2, R07E5.4, ptr-4, K02G10.15,
dbd-8, H03E18.1, lipl-6, pqn-35, col-97, lon-8, sqt-3, sru-27, spi-1, F44E2.4, col-48, T06D8.10, txdc-12.1, K03H9.3

Genes expressed here: uncertain, WBPaper00028754 (8):
- grl-6 (Ground-like domain-containing protein)
- grl-1 (Ground-like domain-containing protein)
- grl-29 (Ground-like domain-containing protein)
- grl-13 (Ground-like domain-containing protein)
- grd-8 (Ground-like domain-containing protein)
- grl-8 (Ground-like domain-containing protein)
- grl-17 (Ground-like domain-containing protein)
- grl-2 (Ground-like domain-containing protein)

Structure: ILsoVL
Inner labial socket
Identifier: WBbt:0004503
Parent terms: is a IL socket cell; part of IL sensillum ventral left; part of anterior ganglion (ant)
